catecholamine transport
Homo sapiens, Harmonizome dataset GO Biological Process Annotations

The directed movement of catecholamines, a group of physiologically important biogenic amines that possess a catechol (3,4-dihydroxyphenyl) nucleus and are derivatives of 3,4-dihydroxyphenylethylamine. (Gene Ontology, GO_0051937)

Link: http://amigo.geneontology.org/amigo/term/GO:0051937
Set type: biological process
Association: gene-biological process associations from curated gene annotations
Measurement: association by literature curation

Genes (14):
- CADPS (calcium dependent secretion activator)
- LY6E (lymphocyte antigen 6 family member E)
- MECP2 (methyl-CpG binding protein 2)
- SLC6A3 (solute carrier family 6 member 3)
- CHRM5 (cholinergic receptor muscarinic 5)
- SLC6A2 (solute carrier family 6 member 2)
- SLC18A2 (solute carrier family 18 member A2)
- SNCA (synuclein alpha)
- NISCH (nischarin)
- DRD1 (dopamine receptor D1)
- PRKN (parkin RBR E3 ubiquitin protein ligase)
- SLC22A3 (solute carrier family 22 member 3)
- SLC22A1 (solute carrier family 22 member 1)
- PARK7 (Parkinsonism associated deglycase)
